# PE(22:6(4Z,7Z,10Z,13Z,16Z,19Z)/22:4(7Z,10Z,13Z,16Z))

Organism: Homo sapiens
Source: Harmonizome dataset HMDB Metabolites of Enzymes
Set type: metabolite
Association: protein-metabolite associations by manual literature curation
Measurement: association by literature curation

Genes (42):
ABHD4, ATP10A, ATP10B, ATP10D, ATP11A, ATP11B, ATP11C, ATP8A1, ATP8A2, ATP8B1, ATP8B2, ATP8B3, ATP8B4, ATP9A, CEPT1, NAPEPLD, PEBP1, PEBP4, PEMT, PISD, PLA2G10, PLA2G12B, PLA2G1B, PLA2G2D, PLA2G2E,
PLA2G2F, PLA2G3, PLA2G4A, PLA2G4B, PLA2G5, PLA2G6, PLD1, PLD2, PLD3, PLD4, PLSCR1, PLSCR2, PLSCR3, PLSCR4, PLSCR5, PLTP, SELENOI

Link: http://www.hmdb.ca/metabolites/HMDB09702
